Organism: Homo sapiens
Source: Enrichr library Orphanet Augmented 2021
Set type: genes associated with a disease
Resource: http://www.orphadata.org/

Genes (101):
ACD, ADISSP, ADRM1, ALG3, AP2S1, APRT, AURKAIP1, BANF1, BCL2L12, C19orf53, C1orf35, CCDC124, CCDC137, CCDC86, CDC37, CLPP, COPS6, CYC1, DCTPP1, DDX49, EIF3G, EIF5A, EMD, EXOSC4, EXOSC5,
FAM174C, FAM50A, FARSA, FDX2, FIBP, GADD45GIP1, HSD17B10, IDH3G, LAGE3, LSM4, LSM7, MDH2, METTL26, MLST8, MPV17L2, MRPL12, MRPL2, MRPL28, MRPL37, MRPL38, MRPL4, MRPS12, MRPS2, MRPS34, NAA10,
NAXE, NDUFA11, NDUFB10, NDUFB11, NDUFS6, NDUFS8, NELFE, NHP2, NME2, NOC4L, NTMT1, NUDC, PAM16, PDAP1, POLR2E, POLR2I, POLR2J, POLR2L, POP7, PQBP1, PRELID1, PRPF31, PSMA7, PSMC4, PSMC5,
PSMD8, PUF60, PUSL1, RBM42, RPL8, RPUSD1, RUVBL2, SAC3D1, SCAMP3, SLX9, SNRNP25, SNRPA, SNRPB, SNRPC, SNRPD2, SRM, SSNA1, STOML2, STRA13, SURF2, TIMM10, TIMM13, TUFM, ZNF511, ZNF593,
ZNRD2

Set: Ogden syndrome ORPHA:276432
